# UDP-N-acetylglucosamine biosynthetic process

Organism: Saccharomyces cerevisiae S288C
Source: Gene Ontology annotations
Aspect: biological process
Evidence codes: IBA biological aspect of ancestor; IDA direct assay; IEA electronic annotation; IGI genetic interaction; IMP mutant phenotype; RCA reviewed computational analysis

The chemical reactions and pathways resulting in the formation of UDP-N-acetylglucosamine, a substance composed of N-acetylglucosamine, a common structural unit of oligosaccharides, in glycosidic linkage with uridine diphosphate.

Genes annotated directly (7):
- NGK1 (hexokinase): involved in, IGI with ISR1 (part of chitin biosynthetic process) PMID:38622055; IMP (part of chitin biosynthetic process) PMID:38622055
- GFA1 (glutamine--fructose-6-phosphate transaminase (isomerizing) GFA1): involved in, IBA; IEA; RCA
- GNA1 (glucosamine 6-phosphate N-acetyltransferase): involved in, IDA PMID:9867860; IMP PMID:9867860; IEA; RCA
- PCM1 (phosphoacetylglucosamine mutase PCM1): involved in, IBA; IEA; RCA
- QRI1 (UDP-N-acetylglucosamine diphosphorylase): involved in, IDA PMID:9603950; IBA; IEA; RCA
- YMR085W (uncharacterized protein): involved in, IBA
- YMR084W (putative glutamine--fructose-6-phosphate transaminase): involved in, IBA; IEA

Identifier: GO:0006048
Synonyms: UDP-GlcNAc biosynthesis; UDP-GlcNAc biosynthetic process; UDP-N-acetylglucosamine anabolism; UDP-N-acetylglucosamine biosynthesis; UDP-N-acetylglucosamine formation; UDP-N-acetylglucosamine synthesis
Parent terms: is a UDP-N-acetylglucosamine metabolic process; is a nucleotide-sugar biosynthetic process; is a amino sugar biosynthetic process
